Organism: Arabidopsis thaliana
Source: Gene Ontology annotations
Aspect: biological process
Evidence codes: IBA biological aspect of ancestor

Genes annotated directly (3):
- AT5G08180 (Ribosomal protein L7Ae/L30e/S12e/Gadd45 family protein): involved in, IBA
- NAP57 (homologue of NAP57): involved in, IBA
- NOP10 (nucleolar RNA-binding Nop10p family protein): involved in, IBA

GO term: snRNA pseudouridine synthesis
The intramolecular conversion of uridine to pseudouridine in an snRNA molecule.
Identifier: GO:0031120
Parent terms: is a pseudouridine synthesis; is a snRNA modification
